Organism: Homo sapiens
Source: Enrichr library Azimuth 2023
Set type: marker genes of a cell type
Resource: https://azimuth.hubmapconsortium.org/

Genes (9):
COXFA4L2, EGR1, FOS, IGF2, NOTCH3, PCDH18, PDGFRB, THBS4, ZFP36L1

Set: Fetal Development-L2-Pancreas-Smooth Muscle Cells
